# localization of cell

Organism: Mus musculus
Source: Gene Ontology annotations
Aspect: biological process
Evidence codes: IGI genetic interaction; IMP mutant phenotype

Any process in which a cell is transported to, and/or maintained in, a specific location.

Genes annotated directly (6):
- Cd2ap (CD2-associated protein): acts upstream of or within, IGI with Bhlha15 PMID:19013146
- Large1 (LARGE xylosyl- and glucuronyltransferase 1): acts upstream of or within, IMP PMID:26306834
- Ankrd11 (ankyrin repeat domain 11): acts upstream of or within, IMP PMID:25556659
- Bhlha15 (basic helix-loop-helix family, member a15): acts upstream of or within, IGI with Cd2ap PMID:19013146
- Pomgnt1 (protein O-linked mannose beta 1,2-N-acetylglucosaminyltransferase): acts upstream of or within, IMP PMID:26306834
- Fkrp (fukutin related protein): acts upstream of or within, IMP PMID:26306834; IMP PMID:28039900

Identifier: GO:0051674
Synonyms: cell localization; establishment and maintenance of cell localization; establishment and maintenance of localization of cell; localisation of cell
Parent terms: is a cellular process; is a localization
